Phenotype: abnormal kidney interstitium morphology
Species: Mus musculus
Database: Mouse Genome Informatics, Mammalian Phenotype annotations of single-gene genotypes
Description: any structural anomaly of the kidney region located between the nephrons, ureteric epithelia (ureteric tips, trunk and collecting duct system) and renal vasculature, and composed of renal support cells, including fibroblasts and macrophages, and mesenchymal stroma or interstitial cells; the renal vasculature lies within the renal interstitium but is not a part of it; various conditions can lead to scarring (fibrosis) and congestion of this area, which can cause kidney dysfunction and failure
Identifier: MP:0011425
Synonyms: abnormal renal interstitium morphology
Parent terms: is a abnormal kidney morphology
Child terms with annotated genes: renal interstitial fibrosis (55)

Genes whose perturbation gives this phenotype (11):
- Ins2 (insulin II): Ins2<Akita>/Ins2<Akita> PMID:22297672
- Zng1 (Zn regulated GTPase metalloprotein activator 1): Zng1<em2Skan>/Zng1<em2Skan> PMID:31862704
- Trps1 (transcriptional repressor GATA binding 1): Trps1<tm1Ymur>/Trps1<tm1Ymur> PMID:19820125
- Invs (inversin): Invs<inv>/Invs<inv> PMID:15213262
- Col4a4 (collagen, type IV, alpha 4): Col4a4<bwk>/Col4a4<bwk> PMID:24522496
- Rtn3 (reticulon 3): Rtn3<tm1Yanr>/Rtn3<tm1Yanr> PMID:35596061
- Agtr1a (angiotensin II receptor, type 1a): Agtr1a<tm1Afu>/Agtr1a<tm1Afu> PMID:11292619
- Bcl2 (B cell leukemia/lymphoma 2): Bcl2<tm1Sjk>/Bcl2<tm1Sjk> PMID:8402909
- Lgmn (legumain): Lgmn<tm1Cptr>/Lgmn<tm1Cptr> PMID:21292981
- Uox (urate oxidase): Uox<em1Cli>/Uox<em1Cli> PMID:28729031
- Ncf2 (neutrophil cytosolic factor 2): Ncf2<tm1b(EUCOMM)Wtsi>/Ncf2<tm1b(EUCOMM)Wtsi> PMID:28471497

Further genes annotated to more specific terms (52):
- Grhpr (glyoxylate reductase/hydroxypyruvate reductase)
- Nos3 (nitric oxide synthase 3, endothelial cell)
- Ptgs2 (prostaglandin-endoperoxide synthase 2)
- Mitf (melanogenesis associated transcription factor)
- Pkhd1 (polycystic kidney and hepatic disease 1)
- Crim1 (cysteine rich transmembrane BMP regulator 1)
- Hspa5 (heat shock protein family A (Hsp70) member 5)
- Glis2 (GLIS family zinc finger 2)
- Magi2 (membrane associated guanylate kinase, WW and PDZ domain containing 2)
- Mpv17 (MpV17 mitochondrial inner membrane protein)
- Dcn (decorin)
- Upk1a (uroplakin 1A)
- Wt1 (WT1 transcription factor)
- Aprt (adenine phosphoribosyl transferase)
- Dact3 (dishevelled-binding antagonist of beta-catenin 3)
- Xdh (xanthine dehydrogenase)
- Sdccag8 (serologically defined colon cancer antigen 8)
- Trpv5 (transient receptor potential cation channel, subfamily V, member 5)
- Umod (uromodulin)
- Cd151 (CD151 antigen)
- Pkd1 (polycystin 1, transient receptor potential channel interacting)
- Lama5 (laminin, alpha 5)
- Kctd1 (potassium channel tetramerisation domain containing 1)
- Col4a3 (collagen, type IV, alpha 3)
- Fbln7 (fibulin 7)
- Aga (aspartylglucosaminidase)
- Slc2a9 (solute carrier family 2 (facilitated glucose transporter), member 9)
- Fryl (FRY like transcription coactivator)
- Tmem218 (transmembrane protein 218)
- Myo1e (myosin IE)
- Kcp (kielin/chordin-like protein)
- Lin7c (lin-7 homolog C, crumbs cell polarity complex component)
- Agt (angiotensinogen)
- Mocos (molybdenum cofactor sulfurase)
- Pdss2 (prenyl (solanesyl) diphosphate synthase, subunit 2)
- Mas1 (MAS1 proto-oncogene, G protein-coupled receptor)
- Crb3 (crumbs family member 3)
- Mir204 (microRNA 204)
- Smad3 (SMAD family member 3)
- Ren1 (renin 1 structural)
- Cd1d1 (CD1d1 antigen)
- Aqp2 (aquaporin 2)
- Nphp3 (nephronophthisis 3 (adolescent))
- Gdnf (glial cell line derived neurotrophic factor)
- Lep (leptin)
- Fan1 (FANCD2/FANCI-associated nuclease 1)
- Lbr (lamin B receptor)
- Col4a5 (collagen, type IV, alpha 5)
- Kcnn4 (potassium intermediate/small conductance calcium-activated channel, subfamily N, member 4)
- Rasal1 (RAS protein activator like 1 (GAP1 like))
- Agtr2 (angiotensin II receptor, type 2)
- Wwtr1 (WW domain containing transcription regulator 1)
